long QT syndrome 3
Homo sapiens, GenCC gene-disease validity submissions

Identifier: MONDO:0011377

Genes (1):
- SCN5A (sodium voltage-gated channel alpha subunit 5): definitive (autosomal dominant, Ambry Genetics); strong (autosomal dominant, Labcorp Genetics (formerly Invitae)) PMID:11410597 PMID:18378609; definitive (autosomal dominant, G2P) PMID:7889574 PMID:9927399; supportive (autosomal dominant, Orphanet) PMID:20301308 PMID:24093767
